Transcription factor: ZNF320 (zinc finger protein 320)
Species: Homo sapiens
Database: ChEA3 tissue library, breast
Content: genes co-expressed with the factor in samples of this tissue

Co-expressed genes (300):
AMD1P4, ELOCP33, CNDP1, FAM90A14, RP11-386I23.1, BTF3P15, RP11-89K10.2, ZNF157, ZNF431, OR5K4, ANKS4B, TSGA13, RP11-566K19.12, FAM74A4, KIN, SPIB, PDE6A, ODF4, RP11-347C12.3, PNLIPP1, RPL30P11, RP11-570L14.1, CICP27, ZNF844, NPY6RP,
TLCD2, OTUD6A, ZNF8, FER1L6, RPL23AP52, CSF2RA, CDC50CP, DCDC2B, MYCBPAP, ZNF556, CDH15, PAPLN, BCL2L15, DZANK1, ABCD1P3, CTD-2651C21.3, ZIK1P1, RBM23, MRNIP, CLBA1, NRIP2, PRSS27, RP11-2I17.1, RP11-399F4.1, IRGQ,
RSPH10B2, BNIP3P37, RP11-279O22.1, CR769776.3, GTF2IP11, RP11-321E2.8, GUSBP5, FBXO48, TPTE2P6, COX18, SSX8P, CSDC2, RP11-804M7.1, PLCXD1, FAM221A, ANKK1, PHB1P7, VWA5B1, CUX2P1, OR4R1P, NANOGP1, SLC9B1P4, ZNF583, LRRN4CL, TMEM130,
HSH2D, RP5-1198O20.5, NLRP8, RP11-156F23.2, DUSP19, ZNF674, OR4R2P, RP11-766F14.2, GEMIN6, RP11-704M14.2, P2RX7, WNT9B, INSL3, IGLV3-2, RP1-249C1.1, EXD3, FAM166AP6, PABIR3, TMCC1P1, MAP2K6, RP11-480I12.9, CTB-23I7.3, RP11-185H22.1, ZNF321P, SLC36A2,
AC096582.8, SIGLEC31P, B3GALNT1P1, OR2J1, LRRC27, SEPTIN14P19, AC018442.1, NBPF7P, ZNF483, FAM3B, TRPC6P1, RP11-510P12.1, FXYD6P3, AC062022.1, RP11-583F24.7, TIMM9P3, EEF1GP3, RP11-70K10.2, RP11-307A17.2, SLC68A1, CHST13, PRAMEF35P, ZNF402P, CTD-2342I9.1, IGLVV-66,
FBXO24, RP5-1046G13.2, BMP10, CICP20, GS1-541M1.2, UBTFL7, PHB1P20, SRGNP1, RP4-555N2.4, RP11-23J9.3, CICP1, CDRT15P2, ADH5P2, SLC17A6, RP11-307N16.7, BNIP3P28, GLB1L3, OR1E2, KCNB2, WBP2P1, AMHR2, AC004129.7, CYCSP23, OR6K5P, RAD51D,
RP5-859I17.3, RP11-325K19.3, SF3A3P2, CTAGE16P, SLC5A10, AC011998.2, SLC20A1P2, RP11-81M19.3, IGKV1OR2-11, IGKV1OR2-9, AC006390.4, RP11-155N3.4, NDUFB4P9, GMCL2, DLEU1, AC114755.3, ADAD1P2, OR2L9P, IGLVIV-66-1, UGT1A11P, RPSAP67, RP11-222O23.1, RP11-674E16.1, RP11-505K1.1, AC073135.8,
CICP6, RP1-172N19.1, RP11-989E6.13, RPL12P14, FABP5P6, AP006285.1, AP006285.2, RP11-758M4.3, RP13-77O11.11, ZNF568, RP11-402L1.12, LRRC19, IMP3P2, RP11-513D4.1, PDE1B, FAM90A16, RP1-263J7.2, RP6-166C19.22, DET1, MRPS16P1, RP3-344J20.3, AC009238.6, MORN1, ZNF774, MTND3P2,
RP6-149D17.1, MTCO1P25, RP11-231E6.3, SLC35E3, ZNF665, NOL4, SLC20A1P3, RP1-321E8.4, CTD-2108O9.4, CTD-2022H16.1, OPRD1, NKAP, RP11-790J24.2, RP11-592H6.3, SLC9B1P3, RP11-265D19.8, MTHFD2P5, CATSPER2, OR4D10, MAGIX, RP11-192H23.4, RP5-905H7.10, RP11-77H9.1, ZNF765, LYPLA2P3,
FCAR, CTB-159G17.3, CTBP2P7, ST13P16, AC063976.7, CFAP97D1, RP11-313C15.2, CACNG8, RPL35AP32, KCNH3, RP11-723O4.6, IL25, OR10Q1, RDH13, SCG5, RPL7P49, TBC1D28, CRIPTO3, ZNF793, CLDN34, PRAMEF30P, ARHGAP23P1, OR4T1P, AP000867.14, RP11-529A4.7,
GPR173, AC005730.2, BNIP5, LYPD6B, SRPK2P1, RP11-776A13.2, ZNF345, RP11-403I13.10, KCNB1, MAST1, CTC-539A10.7, AC092718.1, SLC2A11, NDST3, RP11-466J24.1, PLA2G4C, ANKUB1, RP11-528A4.3, AC005741.2, CROCCP3, CCDC30, IGHVII-43-1D, SFI1, AC005178.1, HOXB13,
RPP14, AC110926.4, LRRC57, KIRREL2, RP3-382I10.3, RP4-799G3.2, OR7D2, EXTL3, TSLIG3C, CA5A, RPL12P31, TCEANC, RP11-19J5.1, HOGA1, CTSLP8, HOMER2P2, RP13-228J13.9, HES5, CICP9, MROH2A, AC103563.2, FUT2, AKR1C6P, ELMOD3, DACT3
